# regulation of hydrogen peroxide metabolic process (GO:0010310)

Organism: Danio rerio
Source: FishEnrichr library GO Biological Process GeneRIF
Set type: genes linked to the term through PubMed papers that mention both

Genes (12):
- cat (catalase)
- duox (dual oxidase)
- hdac6 (histone deacetylase 6)
- keap1a (kelch like ECH associated protein 1a)
- keap1b (kelch like ECH associated protein 1b)
- klf9 (KLF transcription factor 9)
- nfe2l2a (nfe2 like bZIP transcription factor 2a)
- nox1 (NADPH oxidase 1)
- per2 (period circadian clock 2)
- prdx1 (peroxiredoxin 1)
- tnfa (tumor necrosis factor a (TNF superfamily, member 2))
- tnfb (tumor necrosis factor b (TNF superfamily, member 2))
